Set: hsa-miR-575
Species: Homo sapiens
Database: Harmonizome dataset TargetScan Predicted Nonconserved microRNA Targets
Description: microRNA 575. microRNAs (miRNAs) are short (20-24 nt) non-coding RNAs that are involved in post-transcriptional regulation of gene expression in multicellular organisms by affecting both the stability and translation of mRNAs. miRNAs are transcribed by RNA polymerase II as part of capped and polyadenylated primary transcripts (pri-miRNAs) that can be either protein-coding or non-coding. The primary transcript is cleaved by the Drosha ribonuclease III enzyme to produce an approximately 70-nt stem-loop precursor miRNA (pre-miRNA), which is further cleaved by the cytoplasmic Dicer ribonuclease to generate the mature miRNA and antisense miRNA star (miRNA*) products. The mature miRNA is incorporated into a RNA-induced silencing complex (RISC), which recognizes target mRNAs through imperfect base pairing with the miRNA and most commonly results in translational inhibition or destabilization of the target mRNA. The RefSeq represents the predicted microRNA stem-loop. [provided by RefSeq, Sep 2009] (NCBI Entrez Gene Database, 693160)
Link: http://www.targetscan.org/cgi-bin/targetscan/vert_70/targetscan.cgi?mirg=hsa-miR-575
Set type: microRNA
Association: target gene-microRNA associations predicted using nonconserved miRNA seed sequences
Measurement: association by computational motif search

Genes (446):
CEP128, CSTA, GNPDA2, TFPI, SEC22A, VPS39, IFT54, COL9A3, GCLC, SEH1L, STIL, SHISA3, A4GNT, BLID, DPP8, SEC23B, SLC7A7, ANKRD23, BBS7, GCM2, PGM2L1, WEE1, P2RY14, IGSF6, IARS2,
ASPHD1, APRG1, ZFP64, AGR2, EPHA10, TAFA1, CD84, PCDH19, COMT, BID, CEP68, ELAPOR2, POLR3B, PSMC3IP, EPB41L5, COG6, IRAG1, NANOGNB, TESMIN, CNEP1R1, LRTOMT, ARHGEF38, KRT75, ACOX1, CXCR1,
SRR, CYTH4, SPEN, MRPL49, KIF3B, VCF2, ZNF425, ZKSCAN3, HSD17B13, LHFPL5, PRR3, FUS, CFAP410, HS3ST1, ARV1, EML6, FMO1, DCAF4L1, DNMT3B, SLC44A5, GYPE, OFD1, HAPLN4, UBAP2, FLNB,
ALPK2, CCDC142, NCAPG, ABCD3, NUDT4, ST7L, NUTM1, HBS1L, DCUN1D4, RACK1, CDC45, GUCY2C, RFX5, STOX1, ZNF510, PANX1, AP4M1, RIOK3, SS18L1, TMEM9B, RBBP5, PRPF40A, F13A1, LATS1, ZC3H13,
TMSB4Y, FJX1, C10orf71, TSPYL6, CDC50A, CAPN7, CREG2, VTI1A, ACTL6A, MTMR7, KCNA1, WNK1, STOM, C8orf76, SAMD5, TFAP2B, DAZAP1, TPT1, TMEM233, HELZ, CCND3, GDI2, ZCCHC4, SLC35F2, FLJ44635,
RBM12B, LPXN, ZYG11B, ZNF530, FLVCR1, DCAF8, OGFOD3, GALR1, OR51E2, HORMAD1, VASH2, RB1CC1, ZNF708, ARHGAP11A, YPEL5, MANSC1, DNAJC13, PRDM1, DYNC1LI2, CELF2, KCNE1, NCAPH, MEIG1, CETN1, PCLO,
SPAST, USP18, BOD1L1, POLL, DCHS1, TCAIM, RIGI, LPIN3, OAS3, FAM89A, CAPS, TUFT1, DBF4, CEMIP, RPP14, TSG101, MFAP4, LRRC10B, TM9SF3, RAB15, SACS, PML, CLEC4E, ARHGAP21, EPC2,
ZFP1, TRIM13, SKP1, EPCAM, KGD4, FAM227A, IQSEC1, ATP2B1, MCL1, HMGA2, PHLDB2, FBXO15, TLR2, COL5A2, ATAD3A, RAX, ST8SIA1, FAM110B, PIGS, ATXN7L1, EDN3, SLC35E1, PIK3C2B, C8orf34, GNAT1,
DDX5, MIMS2, PABPC4L, ZFAND4, BNIP3L, TMEM237, MDM4, ATP6V1D, PTPRK, EPOR, COL4A4, SLC35H1, GRAMD2A, ARPIN-AP3S2, EGFR, UMPS, SBNO1, TRIM7, ZNF48, LRRTM4, HAGH, UFD1, LEMD3, IRS2, NEK11,
SLC2A12, KIR3DS1, MASP2, POGK, GPD2, SLC25A24, SYNC, REG4, SLC13A5, TOMM40L, TYW5, NT5DC1, SEPHS2, UTP14A, AP3S2, KIR3DL3, HCFC2, TFAP2C, TMCC3, DAPK3, KCNJ5, CA13, IL17RA, FLCN, MBD2,
HLA-DPB1, NPY2R, BCLAF3, RHOQ, SAMD8, LRRN3, RAP1A, PTBP2, SYK, WSB2, AKAP1, KIR2DL4, CLEC2B, ANKRD46, SLC4A1AP, SHC3, RCN2, SLC12A6, PRSS23, ZNF785, TMEM81, PKD1L2, USH2A, TMEM263, NSL1,
RWDD3, NOTCH2NLA, KIR3DL2, LMBRD1, KIR2DS5, KIR3DL1, ASCC1, ZNF548, FEN1, TMEM177, FBXO17, SYT9, NXPH1, SORL1, KIR2DS2, NEU4, RTP4, MBD1, NR3C2, INVS, ZNF318, ACTR3B, MTX3, KIR2DL1, NENF,
SRSF7, KIR2DL3, ATP2A2, POLR1B, KIR2DL2, ARPP21, KIR2DS4, ERVV-1, MID1, ZPBP2, UTP14C, CCDC66, KIR2DL5A, KIR2DL5B, EIF5, SLC6A6, PHTF2, MS4A4A, CDKN2A, CYCS, WDR33, MAP3K7CL, FAM13A, TSSK1B, LRP4,
KLK3, CD68, CTTNBP2NL, NSUN2, SCN11A, DNAJB14, ABHD17B, MED4, KDM5B, CCNC, NKX2-8, PPIL2, KRTAP13-1, SLC4A4, MCM9, ZNF416, DPH3, CSTL1, RNF103-CHMP3, FLRT3, MB, SNX3, SMIM14, CHMP3, ARL13B,
PGPEP1, VPS36, CFAP90, CD226, MRPS23, HAPLN1, VEGFB, BCORL1, ZNF200, CDH24, UBXN2B, CDH23, TLL1, CCR4, ODF2L, TMEM50A, THRB, PWWP2A, AK3, SF3B3, CPPED1, TM4SF20, GRHL3, DDT, ADAMTSL5,
RBP2, LHFPL1, GCC2, ZBTB38, HEG1, KLHL6, PRKAR2B, FAS, ABCC4, OPRL1, ARL2BP, NIPAL3, MRPS7, GYPB, C12orf56, DDHD2, PNRC1, MRPS16, RTN4IP1, RNF103, ZNF142, FKBP14, CEP72, CACFD1, SLC24A3,
NDUFAF7, SDC4, SRY, LRRC27, CDK6, PRCD, CT62, ABCC6, KIF19, ZNF736, MYEF2, NPTX2, PBX1, AGAP2, LSM4, PNPT1, CEACAM1, LRRTM2, NLGN2, DMGDH, ANKRD27, RD3, GAS8-AS1, PLAGL1, PYGO2,
SCAF8, CHDH, EPM2AIP1, PRSS54, PIGL, PRRG1, HSPBAP1, CAMK2N2, GCSAML, CH25H, NAA30, ZNF26, COXFA4, LINC03042, NANOG, NFE2L2, STK17B, RFX3, C2orf66, APOBEC4, GBE1
